Relations of Homo sapiens C11orf24 in curated interaction databases, through Pathway Commons

C11orf24 interacts with APEX1 (BioGRID) [PMID 28986522]; CREB3L1 (IntAct/BioGRID) [PMID 32296183]; FAM209A (IntAct/BioGRID) [PMID 32296183]; FFAR2 (IntAct/BioGRID) [PMID 32296183]; LMNA (BioGRID) [PMID 24623722]; MEP1B (IntAct) [PMID 27180358]; MGST3 (IntAct/BioGRID) [PMID 32296183]; NME2P1 (IntAct/BioGRID) [PMID 28514442, 33961781]; RNF123 (BioGRID) [PMID 29676528]; RNF166 (IntAct/BioGRID) [PMID 28514442, 33961781]; SLC10A6 (IntAct/BioGRID) [PMID 32296183]; SSMEM1 (IntAct/BioGRID) [PMID 32296183]; TMEM80 (IntAct/BioGRID) [PMID 32296183]; VAT1L (IntAct/BioGRID) [PMID 28514442, 33961781]; VWA1 (IntAct/BioGRID) [PMID 28514442].